Organism: Sus scrofa
Source: Gene Ontology annotations
Aspect: molecular function
Evidence codes: IEA electronic annotation

Genes annotated directly (3):
- THA1: enables, IEA
- SHMT1 (serine hydroxymethyltransferase 1): enables, IEA
- SHMT2 (serine hydroxymethyltransferase 2): enables, IEA

GO term: hydroxytrimethyllysine aldolase activity
Catalysis of the reaction: (3S)-3-hydroxy-N(6),N(6),N(6)-trimethyl-L-lysine = 4-(trimethylamino)butanal + glycine.
Identifier: GO:0120567
Synonyms: HTMLA
Parent terms: is a aldehyde-lyase activity
